# lin-42 (PAS domain-containing protein;Period protein homolog lin-42)

Organism: Caenorhabditis elegans
Source: GTRD 18.06
Method: at least one ChIP-seq meta-cluster of the factor in the promoter, -1000 to +100 bp from the transcription start site

Bound genes (443):
21ur-10165, 21ur-10167, 21ur-10177, 21ur-10292, 21ur-10334, 21ur-10377, 21ur-10685, 21ur-10704, 21ur-1078, 21ur-10800, 21ur-10871, 21ur-10875, 21ur-10972, 21ur-11012, 21ur-11283, 21ur-11357, 21ur-11375, 21ur-11384, 21ur-11568, 21ur-11585, 21ur-11599, 21ur-11699, 21ur-11818, 21ur-12299, 21ur-12445,
21ur-1257, 21ur-1266, 21ur-1272, 21ur-12783, 21ur-12803, 21ur-13034, 21ur-13102, 21ur-13273, 21ur-1337, 21ur-13458, 21ur-13691, 21ur-1379, 21ur-13875, 21ur-14324, 21ur-14416, 21ur-14490, 21ur-14528, 21ur-14691, 21ur-14721, 21ur-14782, 21ur-14783, 21ur-14832, 21ur-14867, 21ur-14957, 21ur-14981,
21ur-15410, 21ur-15530, 21ur-16, 21ur-1651, 21ur-1901, 21ur-2026, 21ur-2050, 21ur-2117, 21ur-2155, 21ur-2318, 21ur-2437, 21ur-2511, 21ur-2601, 21ur-2671, 21ur-2685, 21ur-2944, 21ur-3028, 21ur-3045, 21ur-3267, 21ur-3342, 21ur-3576, 21ur-3640, 21ur-3694, 21ur-3784, 21ur-3964,
21ur-4118, 21ur-4161, 21ur-4317, 21ur-4454, 21ur-4461, 21ur-4543, 21ur-4828, 21ur-4859, 21ur-5122, 21ur-5190, 21ur-5248, 21ur-5393, 21ur-5485, 21ur-5862, 21ur-6061, 21ur-608, 21ur-631, 21ur-6657, 21ur-6843, 21ur-71, 21ur-7462, 21ur-7682, 21ur-7827, 21ur-8182, 21ur-8198,
21ur-8312, 21ur-8322, 21ur-8342, 21ur-8465, 21ur-85, 21ur-8669, 21ur-8697, 21ur-8858, 21ur-889, 21ur-8906, 21ur-9004, 21ur-9153, 21ur-9184, 21ur-9616, 21ur-963, 21ur-9674, 21ur-9791, abhd-5.1, AC8.1, acr-12, aex-5, argk-1, art-1, B0024.17, B0228.7,
B0457.15, B0457.8, basl-1, bcmo-2, brap-2, C01G12.7, C01G6.10, C04C11.11, C04C11.5, C05G5.7, C05G5.8, C06A1.10, C06E7.89, C11D2.99, C13A10.4, C13A10.5, C13C12.5, C14B9.11, C15F1.13, C16C8.14, C17C3.22, C17C3.23, C17H1.2, C18D4.10, C23F12.3,
C27F2.7, C31A11.12, C34H3.6, C35B1.10, C43D7.13, C44B9.2, C49H3.14, C55C2.3, chpf-2, clec-151, clec-8, clec-87, clec-9, cls-3, cnt-2, col-149, cox-6A, ctc-2, ctsa-1.2, cyp-25A5, cyp-37B1, D1086.6, D2024.17, D2096.12, daf-3,
dapk-1, dbd-9, DC2.5, dod-20, E01G6.2, E01G6.4, E01G6.5, E03E2.t1, ego-1, ekl-6, elo-3, elo-8, ent-4, erfa-1, erg-28, F02H6.2, F07C6.5, F11A5.14, F11D11.3, F11H8.8, F15A8.15, F15A8.17, F15A8.t2, F19B2.10, F20D1.21,
F20G2.3, F21F3.7, F22A3.11, F22A3.13, F25H10.7, F26A1.7, F28E10.5, F31C3.15, F35D2.17, F38C2.1, F39H12.5, F42A6.1, F43C11.15, F43C9.9, F46F2.12, F46G11.6, F48C1.3, F49E10.12, F52E10.4, F53C3.1, F53F4.7, F54B11.11, F54B11.14, F55F3.4, F56E10.7,
F56F10.8, F57B1.5, F59A7.11, F59G1.13, fath-1, fbxa-108, fbxb-59, frpr-6, fubl-1, gad-1, gadr-3, gei-1, gei-3, gon-4, got-2.1, gtf-2H5, H32C10.100, H32C10.98, H41C03.3, haf-6, hal-3, hgrs-1, hpl-2, hpo-26, ift-20,
ire-1, itsn-1, K02A2.1, K02C4.9, K02E2.9, K08D9.8, K10D6.3, kcc-3, let-383, let-526, let-7, lev-11, linc-124, linc-137, linc-80, lit-1, lst-2, M01E5.8, M03B6.1, M03D4.4, mag-1, mbk-2, met-1, mig-2, mig-22,
mir-359, mir-4814, mir-49, mir-785, mlt-7, mrps-17, mtss-1, nhr-145, nhr-151, nhr-185, nhr-88, nid-1, nlp-23, npp-19, nprt-1, nspb-8, oac-4, osm-7, pals-2, pas-7, pcyt-2.1, pfd-2, phkb-1, phkg-1, pho-1,
ptr-15, ptrn-1, puf-12, R02D3.8, R04A9.9, R07A4.2, R11E3.16, R148.t4, R160.8, R193.2, rgs-7, rnt-1, rpb-8, rrn-2.1, rrn-3.1, rsd-2, scl-25, serp-1.2, shw-1, sls-2.2, smg-2, smim-14, sqst-5, srbc-60, srbc-83,
srh-112, srh-115, srh-116, srh-246, sri-38, srlf-12, srlf-26, srsx-14, srsx-16, srsx-31, srt-55, srw-123, srw-124, srx-123, srz-98, sto-4, str-174, svh-1, T06C12.9, T06F4.1, T06F4.11, T19D12.11, T19D12.12, T19D12.14, T19D12.5,
T21B10.11, T21G5.9, T23E7.2, T23E7.8, T25B9.2, T25D10.8, T27B2.2, tag-18, tba-2, tbc-14, tbc-16, tebp-1, thn-1, try-6, txt-13, tyms-1, ubxn-2, ugt-16, ugt-27, unc-2, viro-2, vps-16, W01A11.17, W01A11.18, W02B8.1,
W02B8.12, W05B5.1, W09B12.2, WBGene00010958, WBGene00014452, WBGene00014453, WBGene00014454, WBGene00014467, WBGene00014468, WBGene00014469, WBGene00014470, Y110A7A.15, Y116A8C.7, Y17D7B.4, Y17D7C.2, Y18D10A.26, Y18D10A.29, Y24D9A.7, Y32G9A.2, Y38C1AA.1, Y41G9A.15, Y41G9A.6, Y42H9AR.5, Y43F8C.t6, Y43F8C.t7,
Y46G5A.14, Y46G5A.34, Y47D3A.5, Y47D3B.3, Y47G6A.5, Y47H9C.12, Y47H9C.14, Y49A3A.3, Y4C6B.3, Y50D4B.1, Y51H7C.36, Y52B11B.2, Y53F4A.5, Y54E2A.9, Y57G11C.1141, Y57G11C.1145, Y62E10A.3, Y64G10A.354, Y64G10A.7, Y64H9A.1, Y65B4BL.8, Y67D2.9, Y67D8C.17, Y67D8C.9, Y6E2A.4,
Y71F9AM.8, Y71F9B.2, Y71F9B.9, Y71G12B.17, Y71G12B.22, Y71G12B.3, Y71H9A.9, Y72A10A.1, Y73B3A.4, Y73B6BL.44, Y7A5A.11, ZC334.17, ZC477.17, zfr-1, ZK1127.4, ZK637.12, ZK945.12, ZK945.13
